Neuroendocrine Tumors
Homo sapiens, Enrichr library DisGeNET

Set type: genes associated with a disease
Resource: https://www.disgenet.org

Genes (256):
GCGR, TGFA, PKD2, IGF2, GRP, BRAF, PGR, FLII, NTNG1, POU4F1, VCL, FLNA, ARF1, AKT1, MTAP, GPBAR1, FHIT, NTS, RNASE3, TYMS, CPE, TAT, GDNF, LPAR3, GNA15,
MAP2K7, GNAS, MRGPRX4, TAC1, CCNE1, VHL, IGF1, GIP, SSTR3, MAP2, HPSE, CDX2, CALR, CHGA, CD44, MYC, CCK, GHRL, PTHLH, AKT3, LMLN, POMC, MSMB, NOTCH1, WIF1,
TEK, MTOR, SLPI, ESR1, HSP90AA1, NKX2-1, NEFM, PTEN, DNMT1, PRKAR1A, FOXN3, ELOA3P, CXCL12, SSTR1, SDHB, HIF1A, GPR166P, PPY, SEMA3F, L1CAM, KIT, PTK2B, TPH1, MIR1290, TERT,
MKI67, IL1B, MUC1, ANGPT2, OXT, ADCY2, MRGPRX3, MET, ARID1A, IGF1R, H1-10, CYYR1, SDHD, MEG3, SNORD95, PIK3CB, IFNA13, EGFR, HMGA1, MLH1, SDHC, NOTCH3, NTRK2, ACTN4, RASSF1,
SLC6A2, MRGPRX1, ATRX, SLC18A2, MTA1, SCT, MAPK1, KLF6, RAF1, HSPA4, DAXX, CCN2, TNC, FLI1, CARTPT, GCG, NGF, GHSR, CGB3, EGF, ATM, LGR6, GPR151, PDGFRA, DSG3,
SMAD4, ENO2, CLDN4, PLCB3, MUC4, NTSR1, SLC5A5, PHLDA3, CDK4, IL12A, RARB, PSMG1, SSTR5, EPHB1, SLC1A5, GAST, VEGFA, NPY, CHGB, CTNNBL1, MEN1, TMPRSS13, TRPV1, GNA12, FOXM1,
KRT19, DCBLD2, PDX1, MST1R, AQP4, PALB2, IL6, TRPM8, CALCA, MYCN, ALK, YAP1, SDHAF2, TP53, PIK3CA, ATP4A, SDCBP, CREB1, CD274, ELK3, SPINK4, BAX, PAK3, MMP7, SSTR2,
BDNF, VN1R17P, SFRP1, NTRK1, CRH, PAX8, GOT1, NTSR2, APLP1, ERBB2, BCL2L11, GIPR, CTNNB1, HRAS, PIK3CG, KIF11, SNORD48, HMGA2, TNF, CD302, AFP, DUSP2, DCLK1, STMN1, ADCYAP1R1,
MST1, ADCYAP1, GGH, RET, CRABP1, IL2, SNORD61, PAK1, ASCL1, ATAT1, SOCS1, PAX5, CCND1, SST, ALG9, BCL2, INS, B3GAT1, TACR1, ODC1, FZD4, EPHB2, GRN, NCAM1, BRS3,
SYP, GHRH, IGFBP1, PIK3CD, VPS51, SLC7A5, GLP1R, INSM1, GFRA1, PPWD1, ESR2, GPRC6A, GSN, BAP1, DAD1, ACVRL1, MIB1, OXER1, IAPP, APC, SCG2, ABO, PTPRZ1, MGMT, HTR2A,
DLK1, CDKN1B, NEUROD1, CDKN2A, TMEM127, SCLC1
